Gene set: Cleidocranial dysplasia
Species: Homo sapiens
Database: Enrichr library Jensen DISEASES
Set type: genes associated with a disease
Resource: http://diseases.jensenlab.org/

Genes (9):
- CBFB (core-binding factor subunit beta)
- DRC5 (dynein regulatory complex subunit 5)
- MIR586 (microRNA 586)
- MSX2 (msh homeobox 2)
- NKX3-2 (NK3 homeobox 2)
- RUNX1 (RUNX family transcription factor 1)
- RUNX3 (RUNX family transcription factor 3)
- SP7 (Sp7 transcription factor)
- SUPT3H (SPT3 homolog, SAGA and STAGA complex component)
